Disease: oculocutaneous albinism type IA
Species: Xenopus laevis
Database: Alliance of Genome Resources disease annotations
Description: An oculocutaneous albinism that has material basis in an autosomal recessive null mutation of TYR on chromosome 11q14.3 with no residual protein activity.
Identifier: DOID:0070094
Synonyms: albinism 1; albinism I; ATN; OCA1; OCA1A; Oculocutaneous Albinism Type 1
Parent terms: is a Oculocutaneous Albinism Type I, Temperature-Sensitive
Evidence codes: IEA electronic annotation

Associated genes (2):
- tyr.S (tyrosinase S homeolog): implicated via orthology, IEA based on TYR (Hsa)
- tyr.L (tyrosinase L homeolog): implicated via orthology, IEA based on TYR (Hsa)
